T-lymphocyte deficiency
Homo sapiens, DisGeNET, all sources

UMLS: C1744558
Class: Disease or Syndrome

Score below 0.1, mostly text-mined (25):
FOXP3, PNP, ZAP70, RHOH, CD28, DGCR, HSPA4, IFNG, IL2RG, IL9, IL15RA, ITGAL, ITGB2, ITIH4, RAG1, STAT1, STIM1, TBX1, IL18R1, DGCR2, EBI3, CCL27, IL22, DCLRE1C, IL33
